GOMF_AMINOACYLASE_ACTIVITY
Mus musculus, MSigDB 2026.2.Mm, GO molecular function

aminoacylase activity

Exact source: GO:0004046

Members (7):
Acy1, Acy3, Aspa, Cat, Faah, Pm20d1, Pter
